1-phosphatidylinositol-4-phosphate 5-kinase activity
Schizosaccharomyces pombe, Gene Ontology annotations

Catalysis of the reaction: a 1-phosphatidyl-1D-myo-inositol 4-phosphate + ATP = a 1-phosphatidyl-1D-myo-inositol 4,5-bisphosphate + ADP + H+.

Identifier: GO:0016308
Synonyms: PIP5K
Parent terms: is a phosphatidylinositol kinase activity
Aspect: molecular function
Evidence codes: EXP inferred from experiment; IBA biological aspect of ancestor; IEA electronic annotation; IGI genetic interaction; IMP mutant phenotype

Genes annotated directly (1):
- its3 (1-phosphatidylinositol-4-phosphate 5-kinase): enables, EXP (occurs in plasma membrane) PMID:10950958; IMP (part of phosphatidylinositol phosphate biosynthetic process) PMID:15249580; IGI with SGD:S000002616 PMID:9873063; IEA; 1 more
